# Smc5 (structural maintenance of chromosomes 5)

Organism: Mus musculus
Source: TFLink, small- and large-scale evidence

Targets (2831):
1700069L16Rik, 1810024B03Rik, 1810062G17Rik, 2410002F23Rik, 2610008E11Rik, 2700049A03Rik, 2810021J22Rik, 3100002H09Rik, 3110070M22Rik, 3300002I08Rik, 4930404H24Rik, 4930447C04Rik, 4930519G04Rik, 4930519P11Rik, 4930535I16Rik, 4930544D05Rik, 4931429L15Rik, 4933430I17Rik, 8030441M13Rik, 9830107B12Rik, A130051J06Rik, A630095N17Rik, Aaas, Aacs, Aamp,
Aars1, Aarsd1, Aatf, Abca9, Abcc5, Abcf1, Abcf3, Abcg3, Abhd12, Abi3bp, Abitram, Abl1, Ablim1, Abraxas1, Acad10, Acad12, Acadl, Acadsb, Acat2, Ache, Acin1, Acod1, Acox2, Acsf2, Acsl1,
Acss1, Actb, Actg1, Actn4, Actr3, Actr6, Acvr1b, Acvrl1, Acyp1, Adam15, Adam17, Adam19, Adam1a, Adam9, Adamts14, Adamts20, Adamtsl5, Adck2, Adck5, Adcy7, Adgre1, Adgrg5, Adm2, Adsl, Aebp2,
Afdn, Afg2a, Afp, Aftph, Agbl4, Agfg1, Agpat2, Agpat3, Agrp, Ahcyl1, Ahcyl2, Ahdc1, Ahsa2, Aif1, Aifm2, Aig1, Aim2, Ajm1, Akain1, Akip1, Akna, Akt1, Akt1s1, Akt2, Alcam,
Aldh18a1, Aldh1l2, Aldh3a2, Aldh5a1, Aldoa, Alg5, Alkbh4, Alkbh5, Alkbh6, Alkbh7, Alox15, Alyref2, Amdhd2, Amn, Ampd3, Anapc1, Anapc16, Anapc5, Angel1, Ank1, Ankdd1b, Ankib1, Ankrd13c, Ankrd13d, Ankrd17,
Ankrd2, Ankrd27, Ankrd37, Ankrd42, Ankrd49, Ankrd52, Ankrd55, Ankrd6, Ankrd60, Anks3, Anp32e, Ap1b1, Ap1m1, Ap1s1, Ap2a1, Ap3b2, Ap3d1, Ap3s1, Ap4b1, Ap4e1, Ap4s1, Apbb1, Apbb3, Apc2, Apeh,
Apex1, Apob, Apobec3, Apoh, Arc, Arf1, Arfgap3, Arhgap1, Arhgap4, Arhgap44, Arhgef1, Arhgef10l, Arhgef12, Arhgef2, Arhgef26, Arhgef3, Arid1a, Arid3b, Arid5a, Arl5b, Arl8b, Armc1, Armc6, Arpc5, Arpp19,
Arpp21, Arrb2, Arrdc1, Arsb, Arvcf, As3mt, Asap1, Asb11, Asf1a, Asic3, Asns, Aspdh, Aspscr1, Asxl1, Asxl2, Atad1, Atcay, Atf1, Atf4, Atf6, Atf7ip, Atg16l2, Atg4a, Atg4b, Atg5,
Atg9b, Atp10d, Atp11a, Atp11b, Atp13a2, Atp13a3, Atp1b2, Atp2c2, Atp5f1a, Atp5pf, Atp6ap1, Atp6ap1l, Atp6v1h, Atp8b1, Atp8b2, Atp8b3, Atp9a, Atpsckmt, Atraid, Atxn2l, Atxn7, AU015836, Aup1, Aurkaip1, Avpi1,
AW554918, Axin2, Azin2, B230307C23Rik, B3galt5, B3gnt2, B4galnt3, B4galt5, B9d1, Bag1, Bag5, Bank1, Banp, Basp1, Batf, Baz1a, Baz2b, Bbof1, Bbs1, Bbs9, BC024978, BC035044, BC051142, Bcan, Bcar3,
Bcat1, Bcl10, Bcl2, Bcl2l11, Bcl7a, Bcl7c, Bdnf, Bfar, Bfsp2, Bicdl1, Bin2, Bin3, Birc6, Blm, Blmh, Bloc1s1, Bloc1s5, Blvrb, Blzf1, Bmf, Bmi1, Bmp2k, Bnip3l, Bod1l, Borcs6,
Borcs7, Braf, Brca1, Brd2, Brd9, Brme1, Bscl2, Bsg, Btbd6, Btbd7, Btbd8, Btbd9, Btf3, Btf3l4, Btg2, Btg3, Btnl1, C1qa, C1qbp, C1rl, C2cd5, C8a, Ca12, Ca13, Ca3,
Ca6, Cacna2d2, Cacnb3, Cage1, Calhm2, Calm1, Calm2, Calm3, Camk2d, Camkmt, Camkv, Camsap1, Camta2, Cant1, Cap2, Capn3, Capns1, Carf, Carm1, Carmil1, Cars1, Casd1, Casp14, Casp2, Casz1,
Catsper2, Catsperg1, Cbfb, Cbl, Cblc, Cbs, Cbx1, Cby1, Cc2d1a, Cc2d1b, Ccdc116, Ccdc12, Ccdc138, Ccdc158, Ccdc17, Ccdc170, Ccdc174, Ccdc187, Ccdc22, Ccdc40, Ccdc43, Ccdc47, Ccdc51, Ccdc69, Ccdc80,
Cchcr1, Ccn2, Ccn3, Ccnb2, Ccnc, Ccnd1, Ccndbp1, Ccr6, Ccrl2, Ccser2, Cct8, Cd14, Cd164, Cd248, Cd28, Cd300lf, Cd37, Cd44, Cd46, Cd47, Cd59a, Cd63, Cd69, Cd79b, Cd81,
Cd82, Cd9, Cdan1, Cdc123, Cdc16, Cdc20, Cdc26, Cdc34, Cdc42ep3, Cdc42se1, Cdc73, Cdca7l, Cdh15, Cdh22, Cdipt, Cdiptos, Cdk11b, Cdk2, Cdk4, Cdk8, Cdk9, Cdkal1, Cdkl3, Cdkn2a, Cdt1,
Cdyl, Ceacam10, Cebpg, Cenpo, Cenps, Cenpx, Cep162, Cep295, Cep57, Cep57l1, Cep85, Cerk, Cers2, Cers4, Cetn2, Cfap126, Cfap157, Cfap20dc, Cfap263, Cfap36, Cfap45, Cfap54, Cfap58, Cgref1, Cgrrf1,
Chad, Champ1, Chd1l, Chd7, Chd8, Chdh, Chek2, Chmp6, Chordc1, Chrna9, Chst15, Ciao1, Ciao2b, Ciao3, Cic, Ciita, Cilk1, Cirsr, Cit, Clcc1, Clcn4, Clcn6, Clcn7, Cldn4, Cldn7,
Clec12a, Clec16a, Clec4b2, Clic4, Clk1, Clk2, Cln3, Clp1, Clpb, Clpp, Clptm1, Clta, Cluh, Clxn, Cmklr1, Cmpk1, Cmtr1, Cmtr2, Cndp1, Cndp2, Cnnm2, Cnnm4, Cnot1, Cnot11, Cnot4,
Cnot6l, Cnppd1, Cnpy4, Cnr2, Cntrl, Cntrob, Coa7, Cobll1, Cog6, Cog8, Coil, Col1a1, Col26a1, Col5a3, Commd1, Commd1b, Cop1, Copb1, Copg1, Coprs, Cops7a, Cops7b, Cops8, Copz1, Coq8b,
Cox16, Cox19, Cox5a, Coxfa4, Cp, Cpa2, Cpd, Cpeb1, Cplane2, Cpne9, Cpsf2, Cpsf4, Cpsf6, Cpt1a, Cpxm1, Cr2, Crabp2, Cracr2b, Crebl2, Creg2, Crip3, Crlf1, Crls1, Crocc, Crtc1,
Cryz, Csde1, Csf2ra, Csgalnact1, Csnk1g2, Csnk1g3, Csnk2b, Cspg5, Cst12, Cst6, Ctbp2, Ctc1, Cth, Ctnnb1, Ctsa, Ctu2, Cuedc1, Cul1, Cul2, Cul7, Cux1, Cwc22, Cwc27, Cxcl12, Cyb561d1,
Cyb561d2, Cyb5b, Cybc1, Cycs, Cyp20a1, Cyp51, Cyp7b1, Cyren, Cystm1, Cyth1, Cyth3, Cyth4, Czib, Dab2, Dap, Dbf4, Dbr1, Dcaf13, Dck, Dclre1b, Dcph1, Dcps, Dcst1, Dctn4, Ddhd1,
Ddi2, Ddrgk1, Ddx19a, Ddx19b, Ddx25, Ddx27, Ddx41, Ddx42, Ddx52, Ddx56, Ddx59, Ddx6, Dedd, Dedd2, Defb43, Dennd11, Dennd2a, Dennd2c, Dennd2d, Dennd4b, Dennd4c, Dennd5b, Depp1, Desi1, Dgat1,
Dgcr6, Dgka, Dgkz, Dglucy, Dhcr7, Dhfr, Dhodh, Dhrs13, Dhrs3, Dhx16, Dhx33, Dhx35, Dido1, Dip2a, Dixdc1, Dlg3, Dlgap4, Dll4, Dlst, Dlx1, Dlx4, Dmpk, Dmwd, Dnaaf10, Dnah14,
Dnai2, Dnajb1, Dnajb9, Dnajc10, Dnajc11, Dnajc12, Dnajc16, Dnajc19, Dnajc4, Dnajc5, Dnajc5b, Dnm1, Dnm2, Dnmt3l, Dock10, Dock2, Dohh, Dok2, Dolpp1, Dop1b, Dot1l, Dpm1, Dpp7, Dpp9, Dpysl3,
Drc3, Drc8, Drg2, Dst, Dtnb, Duox2, Duoxa2, Dus1l, Dus2, Dusp10, Dusp11, Dusp7, Dux, Dvl2, Dync1h1, Dync2i1, Dynll1, E030018B13Rik, E2f1, Eaf1, Eapp, Ecd, Ecpas, Edar, Edc4,
Edem2, Edem3, Edn1, Edrf1, Eef1akmt3, Eeig1, Efcab6, Efemp2, Efhc2, Efhd1, Efhd2, Egf, Egfl7, Egln2, Egr2, Ehbp1l1, Ehd1, Ehmt2, Ei24, Eif2a, Eif2ak4, Eif2b4, Eif2b5, Eif2s3x, Eif3b,
Eif4a2, Eif4e, Eif4enif1, Eif4g2, Eif4g3, Eif4h, Eif5a, Elac2, Elf1, Elmo1, Elmod2, Elmod3, Eln, Elp1, Emc1, Emid1, Enah, Entpd7, Entr1, Epb41, Epb41l1, Epb41l2, Epb41l4b, Epc2, Epg5,
Eps8, Eps8l2, Epsti1, Erbb2, Erc1, Ercc2, Ercc5, Ereg, Erg28, Ergic1, Erh, Erich6, Erlin1, Ero1b, Erp29, Erp44, Esf1, Espn, Esr1, Esrp2, Etfbkmt, Etfdh, Ets1, Exo1, Exosc10,
Exosc2, Exosc3, Exosc4, Exosc8, Ext2, Eya2, Eya3, Faap100, Faap20, Fabp3, Fabp7, Fah, Fam107a, Fam117a, Fam131b, Fam149b, Fam171a2, Fam174a, Fam216a, Fam219b, Fam227a, Fam240a, Fam241a, Fam241b, Fam43b,
Fam53a, Fam78a, Fam91a1, Fanca, Fancb, Fancc, Farp1, Fasn, Fastkd1, Fastkd3, Fastkd5, Fat1, Fau, Fbf1, Fblim1, Fbln7, Fbxl20, Fbxl9, Fbxo11, Fbxo25, Fbxo27, Fbxo30, Fbxo31, Fbxo41, Fbxo45,
Fbxo46, Fbxo9, Fbxw8, Fcf1, Fdft1, Fdps, Fem1a, Fez2, Ffar2, Fgd3, Fgf17, Fgf18, Fgf20, Fgf7, Fgf8, Fgfr2, Fggy, Fhad1, Fhdc1, Fhip2b, Fhl2, Fitm2, Fkbp4, Flad1, Flcn,
Fmc1, Fnbp1, Fndc11, Fntb, Foxj3, Foxp4, Foxred1, Foxred2, Fpgs, Frem2, Frg1, Frmd4a, Fryl, Ftcd, Fubp3, Fuca1, Furin, Fut7, Fuz, Fzd5, Gabbr1, Gabbr2, Gabpb1, Gak, Gal,
Gale, Galnt3, Galr3, Ganc, Gapdh, Gapt, Gapvd1, Garnl3, Gata3, Gata5, Gatm, Gba1, Gbe1, Gbgt1, Gbp7, Gca, Gcat, Gcfc2, Gcn1, Gdf3, Gdf7, Gdi2, Gdpd4, Gemin2, Get1,
Get4, Gfra2, Gga3, Ggact, Ggct, Ggnbp1, Ggta1, Gigyf1, Gimap6, Gimap7, Gimap8, Ginm1, Gjd3, Glb1l, Glipr1l2, Glis2, Glmp, Glo1, Gm10642, Gm10715, Gm10717, Gm10718, Gm10719, Gm10720, Gm10722,
Gm10762, Gm11084, Gm11168, Gm11992, Gm12695, Gm15446, Gm16253, Gm17304, Gm17662, Gm20379, Gm20403, Gm20661, Gm20715, Gm21738, Gm21992, Gm26938, Gm26965, Gm28053, Gm28305, Gm28539, Gm2a, Gm42421, Gm42688, Gm42878, Gm43738,
Gm5475, Gm9945, Gm9955, Gmds, Gna11, Gna15, Gnas, Gnat1, Gnb1l, Gnb2, Gnb3, Gng13, Gng7, Gngt2, Gnl2, Gnpat, Gns, Golga4, Golim4, Golt1b, Gpaa1, Gpalpp1, Gpank1, Gpatch1, Gpatch3,
Gpatch8, Gpd2, Gpn1, Gpn2, Gpn3, Gpr107, Gpr12, Gpr153, Gpr157, Gpr18, Gpr34, Gpr75, Gpr87, Gprc5b, Gps1, Gps2, Gpsm1, Gpt2, Gpx1, Gpx2, Grap, Grhpr, Grid2ip, Grifin, Grin2d,
Grina, Grk2, Grm6, Grn, Gsap, Gsc2, Gse1, Gsg1l, Gsk3b, Gspt1, Gsta2, Gstk1, Gstm5, Gstp1, Gtf2b, Gtf2f2, Gtf2i, Gtf2ird1, Gtf3a, Gtf3c6, Gucd1, Gyg1, H1f10, H2-K1, H2-Q4,
H2-T5, H2ac11, H2ac13, H2ac22, H2ac23, H2ac4, H2ac6, H2ac7, H2ac8, H2bc18, H2bc22, H3c1, H3c2, H4c1, Habp4, Hagh, Hand2, Hccs, Hcfc1, Hcfc1r1, Hdac1, Hdac11, Hdac5, Hdac7, Hdgf,
Hdhd3, Hdlbp, Hectd2, Heg1, Herc3, Hes1, Hexd, Hexim2, Hgfac, Hgsnat, Hibadh, Hic1, Hint1, Hip1, Hip1r, Hipk2, Hira, Hist1h2ap, Hjurp, Hk1, Hmbox1, Hmg20a, Hmgb1, Hmgcr, Hmgcs1,
Hnf1b, Hnrnpd, Hnrnpf, Hnrnph1, Hnrnpl, Hnrnpr, Hnrnpu, Hnrnpul1, Hoatz, Hook1, Hpn, Hps1, Hps5, Hr, Hras, Hs2st1, Hsd17b14, Hsd17b7, Hsd3b7, Hsf2, Hsh2d, Hsp90aa1, Hspa8, Hspa9, Hspb9,
Htr2b, Htra2, Htra3, Hyal3, Hyou1, Ica1l, Icam1, Idi1, Iffo1, Ifi35, Ifi47, Ifit2, Ifitm1, Ifna4, Ifnar2, Ifngr1, Ift22, Ift54, Ift80, Igfbp4, Igfbpl1, Ighv8-4, Igkv14-111, Igkv2-112, Igkv7-33,
Il10rb, Il16, Il17rd, Il1r2, Il1rap, Il2ra, Ildr1, Impa1, Impdh1, Impdh2, Inafm2, Inf2, Ing4, Ino80b, Inpp1, Inpp4b, Inpp5b, Inpp5f, Insig1, Insyn1, Ints3, Ints6, Ip6k1, Ipo11, Ipo4,
Ipo5, Iqank1, Iqck, Iqgap3, Iqsec1, Iqsec2, Irag1, Irf5, Irgm2, Isca1, Iscu, Isg20, Isg20l2, Ism1, Isoc2b, Isx, Itga2b, Itga4, Itga9, Itgb1bp2, Itgb3, Itgb4, Itpk1, Itpr2, Itpripl2,
Itsn1, Izumo1, Jakmip3, Jdp2, Jmjd1c, Josd2, Jpt1, Jup, Kansl3, Kat2a, Katnal1, Katnal2, Katnb1, Kbtbd11, Kcna10, Kcnb1, Kcnc1, Kcnh3, Kcnh4, Kcnj15, Kcnj16, Kcnk4, Kcnq2, Kcns1, Kcnt1,
Kcnu1, Kctd12, Kctd17, Kctd3, Kctd7, Kdm2b, Kdm3b, Kdm4c, Kdm4d, Kdm7a, Khdrbs3, Kif19a, Kif20b, Kif26b, Kif2a, Kif5b, Kif9, Kifap3, Klc2, Klc4, Klf10, Klf16, Klhdc10, Klhdc3, Klhdc4,
Klhdc9, Klhl12, Klhl15, Klhl18, Klhl20, Klhl24, Klhl35, Kmt5a, Kmt5b, Knstrn, Kntc1, Kpna6, Krit1, Krt83, Krt86, Krtcap2, Krtdap, Ksr1, Ktn1, L1cam, L3mbtl2, Lamb2, Lamb3, Lamp1, Lamtor3,
Lamtor5, Lap3, Large1, Large2, Lars1, Lars2, Las1l, Lasp1, Lats2, Lbh, Lclat1, Lcn12, Lcorl, Lcp1, Ldb1, Ldha, Ldhd, Ldlr, Leng8, Letm1, Lgi4, Lgr6, Lhfpl2, Lhfpl7, Lhpp,
Lig3, Limd2, Lin28a, Lipe, Litaf, Llgl2, Lmln, Lmna, Lmnb2, Lmo2, Lmtk3, Lonp2, Lonrf1, Loxl3, Lpar3, Lpin2, Lpin3, Lpo, Lrig3, Lrp11, Lrp2bp, Lrp4, Lrpap1, Lrrc1, Lrrc27,
Lrrc28, Lrrc40, Lrrc56, Lrrc63, Lrrc71, Lrrc73, Lrrc75a, Lrrc8d, Lrrk2, Lrsam1, Lrwd1, Lsg1, Lsm12, Lsm3, Lsm4, Lss, Lst1, Ltbr, LTO1, Luc7l3, Ly6e, Ly6g5b, Ly6g6e, Ly86, Lyar,
Lyg2, Lyrm2, Lyrm7, Lztfl1, Lztr1, M1ap, Macroh2a1, Macroh2a2, Mad2l1bp, Mad2l2, Maea, Mafk, Magee1, Magi2, Maml1, Mamstr, Man1b1, Man1c1, Map1a, Map1lc3b, Map2k4, Map2k6, Map3k10, Map3k4, Map3k5,
Map3k6, Map4, Map4k2, Map4k4, Map7d1, Mapk1, Mapk1ip1l, Mapk7, Mapk8, Mapk8ip3, Mapk9, Mapkapk5, Mapkbp1, Mapre1, Mapre2, Marchf7, Marchf9, Marf1, Mark2, Mark4, Mars2, Mast1, Mat2b, Matk, Mbd3,
Mbnl1, Mbnl2, Mboat7, Mbtps1, Mcat, Mcc, Mcm3, Mcm4, Mcoln2, Mcrip1, Mcrip2, Mcrs1, Mctp1, Mdfi, Mdh2, Meaf6, Med12, Med16, Med19, Med21, Med6, Mef2b, Mef2c, Mef2d, Meiosin,
Meis1, Meis2, Mepce, Metap1, Mettl1, Mettl18, Mettl2, Mettl25b, Mettl27, Mettl3, Mff, Mfng, Mfsd1, Mgat1, Mgll, Micall1, Micall2, Micos10, Mideas, Midn, Mief1, Mier3, Mif4gd, Miga2, Mill2,
Milr1, Mims2, Mindy3, Mis18a, Mixl1, Mknk1, Mkrn2, Mlec, Mlf1, Mlh1, Mllt10, Mllt11, Mllt6, Mlxip, Mlycd, Mmab, Mmel1, Mmgt2, Mmp8, Mmp9, Mms22l, Mob1b, Mob3b, Mob4, Mocs3,
Mogat2, Morn5, Mospd2, Mphosph10, Mpo, Mpp3, Mpv17, Mri1, Mroh2a, Mroh4, Mroh7, Mroh8, Mrpl1, Mrpl11, Mrpl12, Mrpl18, Mrpl19, Mrpl2, Mrpl20, Mrpl23, Mrpl28, Mrpl30, Mrpl34, Mrpl35, Mrpl40,
Mrpl41, Mrpl44, Mrps10, Mrps11, Mrps12, Mrps15, Mrps17, Mrps2, Mrps28, Mrps31, Mrps35, Mrs2, Mrtfa, Ms4a1, Ms4a13, Ms4a4a, Ms4a4c, Ms4a4d, Ms4a7, Msantd2, Msh5, Msi1, Msl2, Msmo1, Mst1,
Mtch2, Mterf2, Mtf1, Mtfr2, Mtg1, Mthfr, Mthfs, Mtif2, Mtmr10, Mtmr14, Mtmr3, Mtmr9, Mtnap1, Mtnd1, Mtnd2, Mtnd3, Mtnd4, Mtnd4l, Mtnd5, Mtnd6, Mtss1, Mtss2, Muc1, Muc2, Mus81,
Mvd, Mvk, Mxra8, Mycbpap, Mycn, Myl12a, Myl4, Mylpf, Myo10, Myo15a, Myo1c, Myo1d, Myo9b, Mypop, Myrf, Myrip, Mzb1, Mzt2, N4bp1, N4bp2, Naa12, Naa15, Naa40, Naa80, Nab1,
Nae1, Naglu, Nags, Naip2, Nap1l1, Nap1l3, Nap1l4, Nat8f1, Nat9, Nav1, Nav2, Nbeal1, Nbl1, Nbr1, Ncbp1, Ncbp2, Nckap5l, Ncln, Ncoa6, Ndfip2, Ndufa10, Ndufa12, Ndufa7, Ndufa9, Ndufab1,
Ndufaf3, Ndufaf5, Ndufaf8, Ndufb5, Ndufc1, Ndufs2, Ndufs4, Ndufs8, Necab3, Nedd8, Nek6, Nelfa, Nelfcd, Nemp2, Nes, Neu1, Neurl1a, Neurl3, Nf2, Nfasc, Nfatc3, Nfe2l2, Nfic, Nfkb1, Nfkbib,
Nfkbid, Nfs1, Nherf2, Nicn1, Nin, Ninj2, Nipa2, Nit1, Nktr, Nkx2-1, Nkx2-6, Nlk, Nlrp10, Nlrp1b, Nlrp9c, Nmbr, Nme6, Nme7, Noa1, Nol4, Nol4l, Nolc1, Nop2, Nop56, Notch1,
Notch4, Noxo1, Npas1, Npdc1, Npepl1, Npr2, Nprl2, Nprl3, Npw, Nr4a3, Nrcam, Nrdc, Nrg4, Nrip1, Nsd2, Nsdhl, Nsf, Nsmaf, Nsmce4a, Nt5c1a, Ntmt1, Ntn1, Ntn3, Ntng2, Nub1,
Nudt13, Nudt16, Nudt5, Nudt8, Nudt9, Nufip1, Nup160, Nup188, Nup210, Nup214, Nup50, Nup88, Nupr1, Nupr2, Nus1, Nusap1, Nutf2, Nvl, Nxf1, Nxph4, Oas1e, Oaz1, Oaz2, Obox6, Obscn,
Odf2, Oga, Ogdh, Ogt, Oit3, Olfm2, Olfm5, Oosp1, Opa1, Oplah, Or10d1, Or1ab2, Or1ad1, Or2v2, Or9i1, Orc3, Orc6, Osbpl11, Osbpl3, Osbpl5, Osbpl7, Oser1, Osgep, Osgin1, Ost4,
Ostm1, Otulinl, Ovca2, Oxnad1, P2rx3, P2rx7, P2ry10b, P2ry13, P4ha3, Pabpc1, Pacsin2, Pafah2, Pan3, Pank3, Pank4, Paox, Papola, Papolg, Park7, Parn, Parp11, Parp9, Pars2, Patj, Pax5,
Paxbp1, Paxip1, Pbx2, Pbx3, Pcdh15, Pcdh18, Pcdh19, Pced1a, Pcf11, Pcgf5, Pcmt1, Pcmtd1, Pcnp, Pcnx3, Pcnx4, Pcsk4, Pdcd2l, Pdcd4, Pdcd7, Pde10a, Pde12, Pde6d, Pde8a, Pdf, Pdgfb,
Pdia2, Pdlim2, Pdlim5, Pdpr, Pdzd7, Pea15a, Peg10, Per3, Pex12, Pex19, Pfkl, Pfn2, Pgbd5, Pgk1, Pglyrp1, Pgm2, Pgm3, Pgp, Pgs1, Phax, Phc2, Pheta2, Phf14, Phf2, Phf24,
Phf8, Phgdh, Phip, Phlda1, Phlpp1, Phospho1, Phrf1, Phxr2, Phyh, Phyhipl, Pi4k2a, Pi4k2b, Pi4ka, Pias2, Pidd1, Piezo1, Pigb, Pigq, Pigt, Pigu, Pigv, Pik3cd, Pik3ip1, Pik3r1, Pik3r2,
Pikfyve, Pip4k2a, Pip4p1, Pip5k1a, Pip5k1b, Pirt, Pisd, Pitpnb, Pitpnm1, Pitpnm2, Pitrm1, Pkdcc, Pkn2, Pknox2, Pla2g6, Pla2g7, Plaat5, Plcb2, Plcd1, Plch2, Plec, Plekha6, Plekha7, Plekhf2, Plekhh1,
Plekhm1, Plekhm3, Plgrkt, Plin3, Plk5, Plod3, Plpp1, Plscr1, Plscr3, Pltp, Pmel, Pmm1, Pmvk, Pnck, Pnkd, Pnkp, Pnma8b, Pnn, Pno1, Pnpla1, Pnpla6, Pnpla7, Pnpla8, Pnpo, Poc1b,
Podn, Poglut1, Polb, Pold3, Pole, Pole3, Pole4, Polg, Polr1c, Polr1g, Polr2a, Polr2i, Polr2l, Polr3a, Polrmt, Pomgnt2, Pomt1, Pop4, Pop5, Pop7, Popdc1, Por, Pot1b, Pou2f1, Pou6f1,
Ppan, Ppcs, Ppef1, Ppfia1, Pphln1, Ppil4, Ppil6, Ppm1b, Ppm1l, Ppm1m, Ppox, Ppp1cc, Ppp1r13l, Ppp1r18, Ppp1r21, Ppp1r3f, Ppp2r1a, Ppp2r2a, Ppp2r5a, Ppp3cb, Ppp3r1, Ppp4c, Ppp4r3b, Ppp4r4, Ppp5c,
Ppp6c, Prcc, Prdm10, Prdm11, Prdx5, Prdx6, Prex1, Prg3, Prkab1, Prkab2, Prkar1b, Prkar2a, Prkca, Prkcb, Prkce, Prkci, Prkdc, Prkrip1, Prmt2, Prob1, Prodh2, Prox2, Prpf19, Prpf4, Prpf40b,
Prpf6, Prpsap2, Prr11, Prr15, Prrc2b, Prrc2c, Prrg2, Prss33, Prss8, Prx, Psd2, Psd3, Psen2, Psma1, Psmd11, Psmd13, Psmd14, Psmd4, Psmd9, Psme1, Psmf1, Psmg1, Psmg3, Psrc1, Pstpip1,
Ptbp1, Ptch1, Ptgdr2, Ptgs1, Ptk6, Ptma, Ptov1, Ptpa, Ptpn12, Ptpn6, Ptpn7, Ptprc, Ptprcap, Ptrhd1, Pttg1ip, Pum3, Pus1, Pus3, Pwp2, Pxn, Pycr2, Pygm, Pym1, Pyy, Qrfp,
Qtman, Qtrt1, R3hdm2, Rab11a, Rab11b, Rab11fip3, Rab26, Rab2a, Rab2b, Rab35, Rab37, Rab3d, Rab3gap1, Rab40c, Rab43, Rab5if, Rab9, Rabep1, Rabif, Rabl2, Rabl6, Rac1, Rac3, Rad51, Rad51b,
Rad54l2, Rad9b, Rai1, Ralgapa1, Ralgapa2, Ralgds, Ralgps2, Ramp1, Ranbp2, Ranbp3, Rap1gap, Rapgef1, Rarg, Rars2, Rasa1, Rasa3, Rasal1, Rasal3, Rasd2, Rasgrf2, Rasl10a, Rassf5, Raver2, Rbl1, Rbl2,
Rbm14, Rbm17, Rbm25, Rbm39, Rbm42, Rbm4b, Rbm5, Rbms1, Rbpj, Rbpms, Rcan3, Rcc1l, Rccd1, Rcl1, Rdh11, Rdh5, Rdh9, Rdm1, Reep3, Reps1, Rere, Retreg1, Retreg2, Retreg3, Retsat,
Rev3l, Rexo1, Rexo4, Rfk, Rfx2, Rfx4, Rfxap, Rgl2, Rgr, Rgs1, Rgs12, Rgs3, Rhbdd2, Rhbdl3, Rhcg, Rhebl1, Rhob, Ripk3, Rlf, Rmc1, Rmnd1, Rmnd5a, Rnaset2a, Rnaset2b, Rnf123,
Rnf149, Rnf207, Rnf214, Rnf34, Rnf4, Rnf7l, Rngtt, Rnls, Rnmt, Rogdi, Romo1, Ropn1l, Rpap2, Rpf1, Rpf2, Rpgrip1, Rpl22, Rpl28, Rpl3, Rpl38, Rpl41, Rpl7a, Rplp2, Rpn2, Rps13,
Rps14, Rps15, Rps17, Rps19, Rps27l, Rps28, Rps4x, Rps5, Rps6ka1, Rps6kl1, Rps8, Rptor, Rraga, Rragc, Rreb1, Rrn3, Rrp15, Rs1, Rsbn1l, Rsph6a, Rsrc2, Rtbdn, Rtcb, Rtkn, Rtn4rl2,
Rundc3b, Rusc2, Ruvbl2, Rwdd2a, Rxylt1, Saal1, Sacm1l, Safb2, Samd15, Samhd1, Sap30l, Sar1b, Sardh, Sars2, Sass6, Sbds, Sbno2, Sc5d, Scap, Scarb1, Sccpdh, Scd1, Scn1b, Scn5a, Scn8a,
Scrib, Scube1, Scube3, Sdad1, Sdc3, Sdf2, Sdk1, Sdk2, Sec11c, Sec13, Sec22a, Sec23a, Sec24b, Sec31a, Sec31b, Selenbp1, Selenof, Selenom, Selenop, Selp, Selplg, Sema3b, Sema3f, Sema4a, Sema4b,
Sema4d, Sema6c, Senp1, Senp3, Septin9, Serbp1, Serf2, Serp1, Serpinc1, Serpine2, Serpinf1, Setd1a, Sez6l, Sfi1, Sfxn3, Sfxn4, Sgce, Sgf29, Sgms2, Sgsm1, Sh2b1, Sh2b3, Sh3bp4, Sh3gl1, Shank1,
Shank2, Shc4, Shf, Shisa3, Shisa4, Shisa5, Shisa7, Shmt1, Sidt1, Sigirr, Sigmar1, Sin3a, Sin3b, Sinhcaf, Sipa1, Sirt1, Sirt2, Sirt3, Sirt7, Ska2, Skida1, Slamf9, Slc11a1, Slc12a5, Slc13a4,
Slc15a3, Slc18b1, Slc22a21, Slc22a4, Slc25a11, Slc25a16, Slc25a25, Slc25a3, Slc25a32, Slc25a39, Slc25a40, Slc25a51, Slc26a2, Slc26a6, Slc26a9, Slc29a1, Slc2a10, Slc2a6, Slc2a7, Slc30a1, Slc31a2, Slc33a2, Slc35b4, Slc35d1, Slc35d2,
Slc35f2, Slc36a1, Slc36a4, Slc38a12, Slc38a2, Slc38a3, Slc39a13, Slc39a14, Slc45a4, Slc50a1, Slc5a6, Slc66a2, Slc68a2, Slc6a12, Slc6a13, Slc75a1, Slc7a7, Slc8b1, Slc9a4, Slc9b1, Slfn2, Slfn3, Slfn8, Slit1, Slx4,
Smarcal1, Smarcd1, Smarcd3, Smc4, Smchd1, Smcr8, Smdt1, Smg1, Smg5, Smg6, Smim33, Smim43, Smn1, Smpd2, Smtnl2, Smug1, Snf8, Snrk, Snrnp200, Snrnp48, Snrnp70, Snrpb, Snrpc, Snrpd1, Snrpd3,
Snrpe, Snx1, Snx11, Snx16, Snx17, Snx19, Snx21, Snx29, Snx5, Snx6, Socs6, Socs7, Sod2, Sorbs2, Sorbs3, Sorcs2, Sox13, Sp3, Spag5, Spag8, Spata1, Spata17, Spata20, Specc1, Spef2,
Speg, Sphk1, Spi1, Spic, Spin1, Spint1, Spmap2, Spmip7, Spns1, Spred1, Spryd3, Sptan1, Sptbn4, Sqle, Sqor, Sra1, Srbd1, Srebf1, Srebf2, Srek1ip1, Srgap3, Srm, Srp14, Srpk1, Srpra,
Srsf11, Srsf9, Ssb, Ssbp4, Ssh1, Ssu72, St3gal2, St3gal4, St3gal5, St6gal1, St6galnac4, St7l, Stab1, Stard10, Stard3, Stard3nl, Stard4, Stat3, Stat5b, Stau2, Steap3, Stip1, Stk11, Stk16, Stk32c,
Stk40, Stmn1, Stn1, Stoml2, Strada, Strc, Strip1, Strn, Strn4, Stx18, Stxbp2, Suclg1, Suclg2, Sucnr1, Sugp2, Sumo3, Supt4a, Supt6, Surf1, Surf2, Surf4, Susd6, Sv2c, Svip, Swi5,
Swt1, Syna, Sync, Syngr4, Synj1, Synj2, Sypl1, Syt8, Szt2, Tab2, Tac1, Tacc3, Taf11, Taf1c, Taf6l, Tanc2, Taok1, Tap2, Tapt1, Tardbp, Tasor2, Tbc1d12, Tbc1d13, Tbc1d14, Tbc1d16,
Tbc1d20, Tbc1d24, Tbc1d4, Tbc1d5, Tbca, Tbcb, Tbcd, Tbce, Tbcel, Tbk1, Tbl3, Tbx21, Tcea2, Tceanc2, Tcf12, Tcf15, Tcf23, Tcfl5, Tcirg1, Tcof1, Tcte2, Tdg, Tdp1, Tead2, Tead3,
Tecpr2, Tedc2, Tefm, Telo2, Tent4a, Tent4b, Tent5a, Tepsin, Terf2, Tesk1, Tesmin, Tex261, Tex30, Tex9, Tfam, Tfcp2l1, Tfdp2, Tfeb, Tff2, Tg, Tgif1, Tha1, Thnsl2, Thoc6, Thrap3,
Thrb, Thrsp, Thumpd1, Thumpd3, Thy1, Ticam1, Timm10, Timm10b, Timm50, Timm8b, Timm9, Tiprl, Tjap1, Tktl1, Tle1, Tle3, Tle4, Tle6, Tln1, Tm2d2, Tma16, Tmc5, Tmc6, Tmcc1, Tmco1,
Tmco6, Tmed2, Tmed3, Tmed6, Tmem101, Tmem106c, Tmem116, Tmem120b, Tmem129, Tmem132e, Tmem135, Tmem140, Tmem144, Tmem147, Tmem14c, Tmem160, Tmem163, Tmem165, Tmem168, Tmem170b, Tmem178, Tmem179b, Tmem183a, Tmem191, Tmem202,
Tmem208, Tmem210, Tmem219, Tmem223, Tmem232, Tmem267, Tmem268, Tmem271rt, Tmem35a, Tmem41a, Tmem59, Tmem62, Tmem81, Tmem82, Tmem9, Tmem95, Tmie, Tmod2, Tmod3, Tmub1, Tnf, Tnfaip2, Tnfaip3, Tnfrsf14, Tnfrsf18,
Tnfrsf25, Tnfsf10, Tnfsf13b, Tnfsf14, Tnpo2, Tnrc6c, Tns4, Tob1, Tomm40, Tomm70a, Top2b, Top3b, Topbp1, Tor1aip1, Tox4, Tpd52, Tpgs1, Tpm2, Tpp2, Tpra1, Traf3, Traf3ip3, Traip, Traj50, Trappc10,
Trappc2b, Trappc2l, Trbv2, Trem2, Trem3, Trhr2, Trim26, Trim30d, Trim34b, Trim35, Trim45, Trim46, Trim47, Trim7, Trio, Triobp, Trip11, Trip12, Trmt1, Trmt10b, Trmt112, Trmt13, Trmt1l, Trmu, Trnau1ap,
Trp53bp1, Trp53i11, Trpm4, Tsen15, Tsen2, Tsen34, Tsen54, Tsfm, Tsn, Tspan1, Tspan17, Tspan4, Tspoap1, Tssc4, Ttbk1, Ttc13, Ttc22, Ttc29, Ttf2, Tti1, Tti2, Ttll11, Ttll5, Ttyh1, Ttyh3,
Tubgcp6, Tulp4, Tut7, Twist1, Txn2, Txndc11, Txndc2, Txnip, Txnl4a, Txnrd3, Tymp, Tyw1, Tyw3, Uap1, Uap1l1, Uba7, Ubap2, Ubap2l, Ube2g1, Ube2l3, Ube2o, Ube2q2, Ube2w, Ube3c, Ubl3,
Ublcp1, Ubn1, Ubn2, Ubox5, Ubqln1, Ubr1, Ubr4, Ubr5, Ubxn1, Uchl4, Uck1, Uck2, Ucp2, Ufd1, Uggt1, Ugp2, Ulk1, Ulk2, Unc13a, Unc13b, Unc50, Unk, Unkl, Upf2, Upk3a,
Upk3bl, Uprt, Uqcc4, Uqcrc1, Uqcrfs1, Urb1, Uri1, Urm1, Usp11, Usp2, Usp22, Usp3, Usp33, Usp34, Usp37, Usp46, Usp48, Usp49, Usp6nl, Utp25, Vamp2, Vamp8, Vangl2, Vapa, Vars2,
Vav1, Vcan, Vcf1, Vcl, Vdac2, Vdr, Vipas39, Vma12, Vma21, Vma22, Vmn1r29, Vopp1, Vpreb3, Vps11, Vps16, Vps25, Vps28, Vps29, Vps33a, Vps33b, Vps37b, Vps4b, Vps51, Vps72, Vps8,
Vta1, Wars1, Washc2, Washc3, Washc5, Wbp11, Wbp4, Wdfy1, Wdr1, Wdr12, Wdr24, Wdr36, Wdr43, Wdr53, Wdr54, Wdr6, Wdr82, Wdr90, Wdsub1, Wfdc9, Wipf1, Wiz, Wnk2, Wnk4, Wnt3a,
Wnt7b, Wrap73, Xaf1, Xdh, Xndc1, Xntrpc, Xpc, Xpo1, Xpo6, Xpo7, Xpot, Xrcc2, Xrcc6, Yars1, Yars2, Yeats2, Yes1, Yipf3, Yipf5, Ypel4, Ythdc1, Ywhah, Zar1, Zbed4, Zbtb11,
Zbtb12, Zbtb20, Zbtb37, Zbtb48, Zbtb7a, Zc3h13, Zc3h6, Zc3h7b, Zcchc10, Zcchc14, Zcwpw1, Zdhhc4, Zdhhc8, Zer1, Zfand3, Zfand4, Zfand5, Zfas1, Zfp113, Zfp13, Zfp212, Zfp235, Zfp248, Zfp280b, Zfp282,
Zfp286, Zfp316, Zfp335, Zfp35, Zfp365, Zfp367, Zfp385c, Zfp395, Zfp408, Zfp420, Zfp444, Zfp445, Zfp46, Zfp473, Zfp511, Zfp532, Zfp54, Zfp580, Zfp60, Zfp617, Zfp62, Zfp638, Zfp639, Zfp644, Zfp65,
Zfp661, Zfp672, Zfp715, Zfp729a, Zfp738, Zfp771, Zfp788, Zfp790, Zfp800, Zfp81, Zfp825, Zfp827, Zfp846, Zfp865, Zfp87, Zfp91, Zfp932, Zfp949, Zfp961, Zfr2, Zfyve1, Zfyve26, Zkscan7, Zmym4, Zmynd12,
Zmynd8, Znfx1, Zpld2, Zpr1, Zyg11b, Zzef1
